bronchiectasis 2
Rattus norvegicus, Rat Genome Database disease ontology annotations

A bronchiectasis that has material basis in mutation in the gene encoding the alpha subunit of the epithelial sodium channel.

Identifier: DOID:0080527
Synonyms: BESC2; Bronchiectasis with or without Elevated Sweat Chloride 2; IDIOPATHIC BRONCHIECTASIS
Parent terms: is a autosomal dominant disease; is a bronchiectasis
Evidence codes: ISO sequence orthology

Genes annotated directly (2):
- Scnn1a (sodium channel epithelial 1 subunit alpha): ISO from CTD; ISO from OMIM; ISO from ClinVar PMID:10403853
- Slc34a1 (solute carrier family 34 member 1): ISO from ClinVar PMID:24352629
